Organism: Homo sapiens
Source: Harmonizome dataset GeneSigDB Published Gene Signatures
Set type: PubMedID
Association: gene-PubMedID associations by PubMedID of publication reporting gene signature
Measurement: association by data aggregation

Genes (153):
EEF1E1, NSMAF, SNRPN, POLE, NAP1L1, ACAT2, GNG10, CKS2, CD81, BRCA1, CASP7, TRIO, RBM10, MCM5, HCFC1, DDX17, SOS1, CCNK, SP3, DLG1, CTBP1, U2AF1, SNRPB2, RBBP8, UGCG,
CSE1L, BCL7B, GMPS, CHEK1, DNASE1L1, MYBL2, UBE3A, RFC3, SNRPF, TPP2, ZNF43, ZBTB14, NCK1, ZNF273, CCNA2, MAP3K7, SMS, CLCN6, GTF2I, TARDBP, RBBP6, PABPN1, NASP, CDC6, RBBP4,
TNFSF11, APLP1, DVL2, RPA1, PRKCH, MRPL3, IDI1, YY1, MEF2A, CHD3, NUP153, REG1B, SNRPG, NFYA, SMARCB1, RFC4, CDC5L, EIF4A2, MAX, DDR1, EZH2, RFC5, RAD51, HMGCR, MCM4,
ZNF22, PCNA, RANBP1, MDM4, SRP9, PPP2R5C, KIF5B, STIP1, FKBP5, RBM3, SATB1, CUL4A, SSRP1, SERPINE2, LBR, TSN, GRIK3, ABCD4, PIK3R1, FUS, MATR3, CCT4, RPL15, RFC1, H2AX,
CES2, PTMA, XPO1, TFDP1, NFYB, PSMA6, MTR, PNN, NDUFV2, NMT1, GTF2H3, DAXX, SAE1, PPP2CA, PCLAF, HMMR, CHAF1B, GMFB, RPL13, TCF12, NAP1L4, GABPA, TOPBP1, CDK2, SET,
DARS1, PRDX1, GALT, CCNB2, NUDT1, SF3A1, NR4A3, MAD2L1, SF3A3, ELAVL1, RBMX, TIA1, DR1, DNAJC3, NUCLEOLIN, CPSF6, SRPK1, GM2A, HIF1A, SOX3, MCM3, RNPS1, GALNT1, OIP5, CCNB1,
CBX1, SLC16A1, GTF2F2

Gene set: 12925741-Figure8
Study: PMID:12925741
Link: http://genesigdb.org/genesigdb/signaturedetail.jsp?signatureId=12925741-Figure8
